Relations of Homo sapiens PWWP2B in curated interaction databases, through Pathway Commons

PWWP2B interacts with ABI2 (IntAct/BioGRID) [PMID 32296183]; BRD2 (IntAct/BioGRID) [PMID 26496610, 30554943, 31753913]; BRD3 (BioGRID) [PMID 30554943, 31753913]; BRD4 (BioGRID) [PMID 30554943, 31753913]; BRDT (BioGRID) [PMID 30554943]; GOLGA6L9 (IntAct/BioGRID) [PMID 32296183]; HDAC1 (IntAct/BioGRID) [PMID 28514442, 33961781]; HNRNPL (BioGRID) [PMID 28611215]; P4HA3 (IntAct/BioGRID) [PMID 28514442, 33961781]; PNMA8A (BioGRID) [PMID 33961781]; PRKDC (IntAct/BioGRID) [PMID 30021884]; PSMA3 (IntAct/BioGRID) [PMID 25416956]; RBBP4 (BioGRID) [PMID 33961781]; RBBP7 (BioGRID) [PMID 33961781]; TOP3B (BioGRID) [PMID 35748872]; YTHDC1 (BioGRID) [PMID 34048709]; ZNF131 (BioGRID) [PMID 26841866].